regulation of Ral protein signal transduction (GO:0032485)
Homo sapiens, miEAA, GO Annotations indirect mature

microRNAs (4):
hsa-miR-3120-3p hsa-miR-342-3p hsa-miR-377-3p hsa-miR-8485
